glycosphingolipid metabolic process (GO:0006687)
Homo sapiens, miEAA, GO Annotations indirect mature

microRNAs (327):
hsa-miR-500a-5p, hsa-miR-766-3p, hsa-miR-6845-3p, hsa-miR-516b-5p, hsa-miR-216a-3p, hsa-miR-3660, hsa-miR-3934-5p, hsa-miR-545-5p, hsa-miR-1827, hsa-miR-3658, hsa-miR-4768-5p, hsa-miR-4294, hsa-miR-1227-3p, hsa-miR-4732-5p, hsa-miR-3151-3p, hsa-miR-6794-3p, hsa-miR-6809-3p, hsa-miR-501-5p, hsa-miR-219a-2-3p, hsa-miR-4270, hsa-miR-215-5p, hsa-miR-6811-5p, hsa-miR-148b-3p, hsa-miR-6750-5p, hsa-miR-4801,
hsa-miR-101-3p, hsa-miR-744-3p, hsa-miR-3124-3p, hsa-miR-3606-3p, hsa-miR-3117-3p, hsa-miR-296-3p, hsa-miR-320c, hsa-miR-4710, hsa-miR-485-5p, hsa-miR-25-5p, hsa-miR-6753-5p, hsa-miR-375-3p, hsa-miR-19b-2-5p, hsa-miR-7111-3p, hsa-miR-4695-5p, hsa-miR-4747-5p, hsa-miR-4731-3p, hsa-miR-199a-5p, hsa-miR-4719, hsa-miR-6893-5p, hsa-miR-4454, hsa-miR-3928-3p, hsa-miR-6833-3p, hsa-miR-4644, hsa-miR-548aq-3p,
hsa-miR-4441, hsa-miR-1229-3p, hsa-miR-6840-3p, hsa-miR-6720-5p, hsa-miR-500a-3p, hsa-miR-6516-5p, hsa-miR-890, hsa-miR-873-5p, hsa-miR-4309, hsa-miR-128-3p, hsa-miR-3136-3p, hsa-miR-1277-5p, hsa-miR-3121-3p, hsa-miR-4768-3p, hsa-miR-3123, hsa-miR-7854-3p, hsa-miR-17-5p, hsa-miR-455-3p, hsa-miR-20b-5p, hsa-miR-7113-5p, hsa-miR-548az-3p, hsa-miR-676-3p, hsa-miR-371a-5p, hsa-miR-6756-3p, hsa-miR-8062,
hsa-miR-3173-3p, hsa-miR-1273h-3p, hsa-miR-20a-5p, hsa-miR-4435, hsa-miR-205-5p, hsa-miR-552-3p, hsa-miR-93-5p, hsa-miR-372-5p, hsa-miR-557, hsa-miR-448, hsa-miR-6830-5p, hsa-let-7b-5p, hsa-miR-548az-5p, hsa-miR-615-3p, hsa-miR-6512-3p, hsa-miR-412-3p, hsa-miR-640, hsa-miR-6827-5p, hsa-miR-32-5p, hsa-miR-130b-5p, hsa-miR-6768-3p, hsa-miR-3127-3p, hsa-miR-8485, hsa-miR-4271, hsa-miR-6504-3p,
hsa-miR-26b-5p, hsa-miR-153-3p, hsa-miR-6780b-5p, hsa-miR-767-5p, hsa-miR-1297, hsa-miR-548t-5p, hsa-miR-3612, hsa-miR-8079, hsa-miR-4482-3p, hsa-miR-4684-3p, hsa-miR-6086, hsa-miR-1252-3p, hsa-miR-576-3p, hsa-miR-19b-3p, hsa-let-7f-5p, hsa-miR-21-5p, hsa-miR-92a-3p, hsa-miR-6131, hsa-miR-588, hsa-miR-6847-5p, hsa-miR-6783-5p, hsa-miR-5582-3p, hsa-miR-548ac, hsa-miR-19b-1-5p, hsa-miR-665,
hsa-miR-519d-3p, hsa-miR-6891-5p, hsa-miR-548ae-3p, hsa-miR-505-5p, hsa-miR-3646, hsa-miR-526b-3p, hsa-miR-507, hsa-miR-5009-3p, hsa-miR-548h-3p, hsa-miR-196a-5p, hsa-miR-6134, hsa-miR-513c-3p, hsa-miR-3614-3p, hsa-miR-3142, hsa-miR-4659a-3p, hsa-miR-329-3p, hsa-miR-5683, hsa-miR-513a-5p, hsa-miR-1289, hsa-miR-1245a, hsa-miR-92b-3p, hsa-miR-3184-3p, hsa-miR-373-3p, hsa-miR-548ah-3p, hsa-miR-1260b,
hsa-miR-6837-3p, hsa-miR-4497, hsa-miR-6501-3p, hsa-miR-320e, hsa-miR-548am-3p, hsa-miR-1306-5p, hsa-miR-373-5p, hsa-miR-6832-3p, hsa-miR-27a-3p, hsa-miR-302c-5p, hsa-miR-1266-5p, hsa-miR-3678-3p, hsa-miR-541-5p, hsa-miR-2861, hsa-miR-1825, hsa-miR-548e-3p, hsa-miR-6808-5p, hsa-miR-2355-3p, hsa-miR-449b-3p, hsa-miR-33b-5p, hsa-miR-5692a, hsa-miR-1-3p, hsa-miR-3609, hsa-miR-7155-3p, hsa-miR-125a-3p,
hsa-miR-3680-3p, hsa-miR-1197, hsa-miR-6822-5p, hsa-miR-6823-5p, hsa-miR-4429, hsa-miR-5186, hsa-miR-3925-3p, hsa-miR-199b-5p, hsa-miR-5196-5p, hsa-miR-140-5p, hsa-miR-155-5p, hsa-miR-503-5p, hsa-miR-942-5p, hsa-miR-362-3p, hsa-miR-7112-5p, hsa-miR-223-5p, hsa-miR-4286, hsa-miR-4533, hsa-miR-3663-5p, hsa-miR-4789-3p, hsa-miR-4635, hsa-let-7a-5p, hsa-miR-4639-3p, hsa-miR-766-5p, hsa-miR-576-5p,
hsa-miR-3925-5p, hsa-miR-4518, hsa-miR-764, hsa-miR-6754-3p, hsa-miR-548z, hsa-miR-25-3p, hsa-miR-16-1-3p, hsa-miR-548ah-5p, hsa-miR-4293, hsa-miR-4753-3p, hsa-miR-6848-3p, hsa-miR-548j-3p, hsa-miR-2355-5p, hsa-miR-4755-3p, hsa-miR-603, hsa-miR-27b-3p, hsa-miR-3934-3p, hsa-miR-335-5p, hsa-miR-6849-3p, hsa-miR-6843-3p, hsa-miR-6881-3p, hsa-miR-4284, hsa-miR-1200, hsa-miR-106a-5p, hsa-miR-658,
hsa-miR-650, hsa-miR-3941, hsa-miR-5591-3p, hsa-miR-4797-5p, hsa-miR-371b-5p, hsa-miR-513a-3p, hsa-miR-8057, hsa-miR-4722-5p, hsa-miR-106b-5p, hsa-miR-3915, hsa-miR-6873-3p, hsa-miR-548bb-3p, hsa-miR-126-5p, hsa-miR-378a-5p, hsa-miR-548x-3p, hsa-miR-548s, hsa-miR-4257, hsa-miR-26a-5p, hsa-miR-367-3p, hsa-miR-548a-3p, hsa-miR-1303, hsa-miR-889-3p, hsa-miR-19a-5p, hsa-miR-2467-3p, hsa-miR-508-5p,
hsa-miR-192-5p, hsa-miR-548c-3p, hsa-miR-1295b-3p, hsa-miR-4477a, hsa-miR-548aj-3p, hsa-miR-4796-3p, hsa-miR-6780a-3p, hsa-miR-4701-5p, hsa-miR-4465, hsa-miR-320b, hsa-miR-1286, hsa-miR-484, hsa-miR-633, hsa-miR-6754-5p, hsa-miR-548p, hsa-miR-324-5p, hsa-miR-320d, hsa-miR-552-5p, hsa-miR-940, hsa-miR-218-1-3p, hsa-miR-4753-5p, hsa-miR-6511b-5p, hsa-miR-328-3p, hsa-miR-377-5p, hsa-miR-33a-5p,
hsa-miR-3187-3p, hsa-miR-6832-5p, hsa-miR-4645-3p, hsa-miR-6083, hsa-miR-1224-3p, hsa-miR-3691-3p, hsa-miR-20a-3p, hsa-miR-4659b-3p, hsa-miR-483-3p, hsa-miR-578, hsa-miR-6875-3p, hsa-miR-548f-3p, hsa-miR-363-3p, hsa-miR-4725-3p, hsa-miR-491-3p, hsa-miR-8066, hsa-miR-510-5p, hsa-miR-4668-3p, hsa-miR-24-3p, hsa-miR-580-5p, hsa-miR-1294, hsa-miR-4797-3p, hsa-miR-511-3p, hsa-miR-3662, hsa-miR-144-3p,
hsa-miR-335-3p, hsa-miR-6758-5p, hsa-miR-586, hsa-miR-616-5p, hsa-miR-3120-3p, hsa-miR-548d-3p, hsa-miR-3679-3p, hsa-miR-3198, hsa-miR-320a-3p, hsa-miR-129-5p, hsa-miR-660-5p, hsa-miR-6499-3p, hsa-miR-450b-5p, hsa-miR-6773-3p, hsa-miR-548ar-3p, hsa-miR-5697, hsa-miR-6721-5p, hsa-miR-4526, hsa-miR-3681-3p, hsa-miR-219b-3p, hsa-miR-6089, hsa-miR-2052, hsa-miR-7159-3p, hsa-miR-8068, hsa-miR-3919,
hsa-miR-1245b-5p, hsa-miR-16-5p
